BODY MASS INDEX IN PHYSICALLY ACTIVE INDIVIDUALS
Homo sapiens, Enrichr library GWAS Catalog 2025

Set type: genes mapped to variants associated with a trait
Resource: https://www.ebi.ac.uk/gwas

Genes (68):
- ADCY3 (adenylate cyclase 3)
- ADCY9 (adenylate cyclase 9)
- ADPGK (ADP dependent glucokinase)
- AKAP6 (A-kinase anchoring protein 6)
- ASTN2 (astrotactin 2)
- ATXN2L (ataxin 2 like)
- BBS4 (Bardet-Biedl syndrome 4)
- BCDIN3D (BCDIN3 domain containing RNA methyltransferase)
- BDNF (brain derived neurotrophic factor)
- BLTP3A (bridge-like lipid transfer protein family member 3A)
- CADM2 (cell adhesion molecule 2)
- CALCR (calcitonin receptor)
- CELF1 (CUGBP Elav-like family member 1)
- CRTC1 (CREB regulated transcription coactivator 1)
- DNAJB4 (DnaJ heat shock protein family (Hsp40) member B4)
- ETV5 (ETS variant transcription factor 5)
- FAIM2 (Fas apoptotic inhibitory molecule 2)
- FBXL17 (F-box and leucine rich repeat protein 17)
- FHIT (fragile histidine triad diadenosine triphosphatase)
- FOXO3 (forkhead box O3)
- FTO (FTO alpha-ketoglutarate dependent dioxygenase)
- GIPR (gastric inhibitory polypeptide receptor)
- GNAT2 (G protein subunit alpha transducin 2)
- GNPDA2 (glucosamine-6-phosphate deaminase 2)
- GPR61 (G protein-coupled receptor 61)
- GPRC5B (G protein-coupled receptor class C group 5 member B)
- HIP1 (huntingtin interacting protein 1)
- HNF4G (hepatocyte nuclear factor 4 gamma)
- KCTD15 (potassium channel tetramerization domain containing 15)
- LINGO2 (leucine rich repeat and Ig domain containing 2)
- LMOD1 (leiomodin 1)
- LRFN2 (leucine rich repeat and fibronectin type III domain containing 2)
- MAP2K5 (mitogen-activated protein kinase kinase 5)
- MC4R (melanocortin 4 receptor)
- MMS22L (MMS22 like, DNA repair protein)
- MRAS (muscle RAS oncogene homolog)
- MTCH2 (mitochondrial carrier 2)
- NAV1 (neuron navigator 1)
- NEGR1 (neuronal growth regulator 1)
- NPAS3 (neuronal PAS domain protein 3)
- NRXN3 (neurexin 3)
- PACSIN1 (protein kinase C and casein kinase substrate in neurons 1)
- PIK3R3 (phosphoinositide-3-kinase regulatory subunit 3)
- POC5 (POC5 centriolar protein)
- PRKD1 (protein kinase D1)
- PRKN (parkin RBR E3 ubiquitin protein ligase)
- RARB (retinoic acid receptor beta)
- RASA2 (RAS p21 protein activator 2)
- RGS18 (regulator of G protein signaling 18)
- RPL27A (ribosomal protein L27a)
- SBK1 (SH3 domain binding kinase 1)
- SEC16B (SEC16 homolog B, endoplasmic reticulum export factor)
- SH2B1 (SH2B adaptor protein 1)
- SLC39A8 (solute carrier family 39 member 8)
- STK33 (serine/threonine kinase 33)
- STXBP6 (syntaxin binding protein 6)
- SUFU (SUFU negative regulator of hedgehog signaling)
- TCF7L2 (transcription factor 7 like 2)
- TFAP2B (transcription factor AP-2 beta)
- TLR4 (toll like receptor 4)
- TMEM18 (transmembrane protein 18)
- TNNI3K (TNNI3 interacting kinase)
- TRIM66 (tripartite motif containing 66)
- TRIM8 (tripartite motif containing 8)
- UPK3B (uroplakin 3B)
- ZC3H4 (zinc finger CCCH-type containing 4)
- ZNF608 (zinc finger protein 608)
- ZZZ3 (zinc finger ZZ-type containing 3)
